Curated Gene Ontology annotations of one organism
Evidence codes: EXP inferred from experiment; ISS sequence or structural similarity

host cell cytoplasm (cellular component, GO:0030430)
- C2 (Transcriptional activator protein): located in, ISS

host cell nucleus (cellular component, GO:0042025)
- C2: located in, EXP PMID:30789967

Organism: Tomato yellow leaf curl virus - Il
